Organism: Homo sapiens
Source: Harmonizome dataset GAD Gene-Disease Associations
Set type: disease
Association: gene-disease associations curated from genetic association studies
Measurement: genetic association by data aggregation from genome-wide association and other genetic association studies

Genes (107):
ABCB1, ABCC1, ABCC2, ABCC4, ABCG2, ABCG5, ACE, ADRB1, ADRB2, AGT, AGTR1, APOA1, APOB, BAX, BCHE, BCL2, BRAF, BRCA1, BRCA2, CCND1, CCR5, CDKN1A, CES2, CETP, COMT,
CYP11B2, CYP17A1, CYP19A1, CYP1A2, CYP1B1, CYP2A6, CYP2C19, CYP2C9, CYP2D6, CYP2E1, CYP3A4, CYP7A1, DPYD, DRD2, DRD3, DRD4, EGFR, EPHX1, ERBB2, ESR1, ETV6, F2, F5, FCGBP, FGB,
FLT3, GNB3, GSTM1, GSTP1, GSTT1, HHEX, HLA-A, HLA-B, HLA-C, HLA-DQA1, HLA-DQB1, HLA-DRB1, HTR2A, HTR2C, IL10, IL1B, IL6, ITGB3, ITPA, KCNH2, KCNQ1, KIT, KMT2A, KRAS, LDLR,
LPL, LTC4S, MGMT, MKI67, MTHFR, MYC, MYCN, NAT1, NAT2, NOS3, OPN1MW, OPRM1, PDGFRA, PON1, PPARG, RFC1, SERPINE1, SLC22A8, SLC6A3, SLCO1B1, SULT1A1, TNF, TOP2A, TP53, TPMT,
TYMS, UGT1A3, UGT1A6, UGT1A7, UGT1A9, UGT2B15, VDR

Gene set: pharmacogenetic studies
disease cluster belonging to disease group pharmacogenomic (Genetic Association Database)
